focal segmental glomerulosclerosis 8
Rattus norvegicus, Rat Genome Database disease ontology annotations

A focal segmental glomerulosclerosis that has material basis in an autosomal dominant mutation of the ANLN gene on chromosome 7p14.2.

Identifier: DOID:0111133
Synonyms: ANLN-related condition; FSGS8
Parent terms: is a autosomal dominant disease; is a focal segmental glomerulosclerosis
Evidence codes: ISO sequence orthology

Genes annotated directly (1):
- Anln (anillin, actin binding protein): ISO from OMIM; ISO from ClinVar PMID:24676636
